# HB6 (AT2G22430) (part 1 of 3)

Organism: Arabidopsis thaliana
Source: AGRIS AtRegNet

DAP-seq targets, PMID 27203113 (7943):
3BETAHSD/D1, 3xHMG-box1, 4CL1, 4CL2, 4CL5, 5PTase12, 5PTASE13, A/N-InvC, AACT1, AAE13, AAE16, AAE17, AAE18, AAO2, AAP5, AAP6, AAP7, AAP8, AAPT2, AARE, AAT1, AATP1, ABA3, ABCA2, ABCA5,
ABCB17, ABCB19, ABCB20, ABCB3, ABCB6, ABCB9, ABCC1, ABCC13, ABCC14, ABCC5, ABCC6, ABCC9, ABCD1, ABCE2, ABCF1, ABCG1, ABCG12, ABCG15, ABCG17, ABCG18, ABCG20, ABCG22, ABCG29, ABCG35, ABCG39,
ABCG4, ABCG40, ABCG43, ABCG8, ABCI14, ABCI16, ABF1, ABI2, ABI4, ABIL1, ABIL3, ABIL4, ABO3, ABR1, ACA.l, ACA10, ACA2, ACA3, ACA5, ACA6, ACA8, ACA9, ACAT2, ACBP1, ACC2,
ACD1-LIKE, ACDO1, ACHT1, ACHT2, ACHT5, ACI1, ACL, ACL5, ACLB-2, ACO1, ACO2, ACR12, ACR3, ACR7, ACS, ACS2, ACS5, ACS8, ACS9, ACT12, ACT4, ADC2, ADCL, ADF2, ADF5,
ADF9, ADG1, ADK1, ADPG1, ADR1-L2, ADS1, ADS2, ADT1, AE7, AFB2, AFB3, AFB4, AFO, AFP2, AGAL1, AGD9, AGL12, AGL14, AGL15, AGL17, AGL19, AGL20, AGL24, AGL30, AGL36,
AGL41, AGL42, AGL44, AGL46, AGL48, AGL55, AGL62, AGL66, AGL72, AGL77, AGL79, AGL81, AGL87, AGL88, AGL95, AGO1, AGO3, AGO4, AGO6, AGO7, AGO9, AGP1, AGP10, AGP14, AGP18,
AGP2, AGP21, AGP22, AGP25, AGP26, AGP27, AGP31, AGP4, AGP40, AGP41, AGP5, AGP7, AGP9, AGT3, AGY1, AHA10, AHL20, AHL22, AHP2, AHP5, AIL5, AIL6, AILP1, AIM1, AIR1,
AK-HSDH II, AKR2B, AL1, AL6, AL7, ALA1, ALB3, ALDH10A9, ALDH11A3, ALDH22A1, ALDH2C4, ALDH3F1, ALDH3H1, ALDH6B2, ALG10, ALL1, ALMT1, ALN, ALPHA DOX2, ALPHA-SNAP1, ALPHA-SNAP2, ALPHA-VPE, AME3, AMI1, AMP1,
AMSH3, AMT1;2, AMT1;3, AMT1;4, AMY1, AMY2, ANAC087, ANNAT1, ANNAT2, ANNAT3, ANT, ANT1, AO, AO1, AOC3, AOP1, AOP2, AOP3, AOX1A, AP19, AP2, AP3, APC10, APD4, APE2,
APEM9, APG12B, APK2A, APL, APL3, APM1, APP1, APR1, APRL7, APRR4, APRR6, APS4, APTX, APX1, APY2, AR192, AR781, ARA12, ARA4, ARAB-1, ARAC5, ARC5, ARF1, ARF11, ARF14,
ARF16, ARF17, ARF19, ARF6, ARFB1C, ARG1, ARGAH1, ARI1, ARI4, ARI8, ARI9, ARIA, ARL, ARLA1B, ARLA1D, ARO4, ARP1, ARP6, ARPC1A, ARPN, ARR11, ARR9, ArRABA1h, ARSK1, ARV1,
ARV2, AS1, ASD1, ASD2, ASE1, ASE2, ASF1B, ASG1, ASG3, ASG7, ASG8, ASHH4, ASL1, ASL15, ASML2, ASN2, ASN3, ASP1, ASP5, ASPG1, ASPGB1, AST56, AST91, ASY1, AT-HSFB2B,
AT-IE, At17.1, AT1G01180, AT1G01240, AT1G01250, AT1G01300, AT1G01500, AT1G01540, AT1G01570, AT1G01710, AT1G01800, AT1G01840, AT1G01990, AT1G02030, AT1G02060, AT1G02070, AT1G02074, AT1G02080, AT1G02150, AT1G02270, AT1G02300, AT1G02305, AT1G02350, AT1G02360, AT1G02460,
AT1G02490, AT1G02630, AT1G02650, AT1G02681, AT1G02770, AT1G02890, AT1G03030, AT1G03040, AT1G03070, AT1G03200, AT1G03250, AT1G03280, AT1G03400, AT1G03440, AT1G03515, AT1G03520, AT1G03610, AT1G03620, AT1G03640, AT1G03670, AT1G03710, AT1G03730, AT1G03740, AT1G03810, AT1G03890,
AT1G03910, AT1G03920, AT1G04040, AT1G04171, AT1G04210, AT1G04280, AT1G04295, AT1G04360, AT1G04445, AT1G04480, AT1G04650, AT1G04720, AT1G04778, AT1G04830, AT1G05061, AT1G05120, AT1G05136, AT1G05140, AT1G05150, AT1G05170, AT1G05290, AT1G05310, AT1G05370, AT1G05380, AT1G05510,
AT1G05575, AT1G05650, AT1G05730, AT1G05835, AT1G05840, AT1G05870, AT1G05920, AT1G05930, AT1G06010, AT1G06090, AT1G06100, AT1G06149, AT1G06170, AT1G06330, AT1G06340, AT1G06420, AT1G06480, AT1G06510, AT1G06580, AT1G06610, AT1G06700, AT1G06790, AT1G06830, AT1G06900, AT1G06980,
AT1G07080, AT1G07100, AT1G07119, AT1G07190, AT1G07200, AT1G07210, AT1G07270, AT1G07300, AT1G07450, AT1G07470, AT1G07485, AT1G07520, AT1G07560, AT1G07580, AT1G07615, AT1G07680, AT1G07728, AT1G07795, AT1G07920, AT1G08035, AT1G08050, AT1G08125, AT1G08180, AT1G08220, AT1G08230,
AT1G08270, AT1G08315, AT1G08440, AT1G08610, AT1G08735, AT1G08800, AT1G08870, AT1G08890, AT1G08910, AT1G09010, AT1G09050, AT1G09170, AT1G09310, AT1G09390, AT1G09440, AT1G09460, AT1G09520, AT1G09640, AT1G09710, AT1G09870, AT1G09900, AT1G09935, AT1G10050, AT1G10095, AT1G10140,
AT1G10190, AT1G10385, AT1G10455, AT1G10490, AT1G10530, AT1G10580, AT1G10585, AT1G10640, AT1G10682, AT1G10740, AT1G10750, AT1G10810, AT1G10820, AT1G10865, AT1G10900, AT1G10990, AT1G11090, AT1G11125, AT1G11160, AT1G11170, AT1G11185, AT1G11200, AT1G11210, AT1G11320, AT1G11340,
AT1G11360, AT1G11370, AT1G11380, AT1G11410, AT1G11440, AT1G11608, AT1G11630, AT1G11670, AT1G11700, AT1G11710, AT1G11920, AT1G11990, AT1G12050, AT1G12100, AT1G12120, AT1G12190, AT1G12320, AT1G12380, AT1G12411, AT1G12470, AT1G12490, AT1G12500, AT1G12510, AT1G12530, AT1G12540,
AT1G12570, AT1G12870, AT1G12890, AT1G12938, AT1G13130, AT1G13160, AT1G13240, AT1G13360, AT1G13370, AT1G13490, AT1G13630, AT1G13635, AT1G13820, AT1G13930, AT1G13940, AT1G14180, AT1G14220, AT1G14315, AT1G14345, AT1G14470, AT1G14480, AT1G14600, AT1G14686, AT1G14890, AT1G14930,
AT1G14940, AT1G14950, AT1G14960, AT1G15010, AT1G15120, AT1G15130, AT1G15350, AT1G15370, AT1G15400, AT1G15590, AT1G15610, AT1G15640, AT1G15670, AT1G15730, AT1G15850, AT1G15930, AT1G16000, AT1G16040, AT1G16210, AT1G16250, AT1G16310, AT1G16500, AT1G16650, AT1G16670, AT1G16790,
AT1G16810, AT1G16850, AT1G16930, AT1G16950, AT1G17285, AT1G17340, AT1G17360, AT1G17400, AT1G17410, AT1G17495, AT1G17630, AT1G17680, AT1G17744, AT1G17930, AT1G17960, AT1G18090, AT1G18170, AT1G18280, AT1G18335, AT1G18340, AT1G18610, AT1G18735, AT1G18760, AT1G18810, AT1G18820,
AT1G18850, AT1G18871, AT1G18900, AT1G18950, AT1G18960, AT1G19000, AT1G19060, AT1G19110, AT1G19210, AT1G19230, AT1G19310, AT1G19380, AT1G19397, AT1G19485, AT1G19490, AT1G19600, AT1G19650, AT1G19710, AT1G19750, AT1G19830, AT1G19835, AT1G19840, AT1G19860, AT1G19900, AT1G19960,
AT1G19970, AT1G20135, AT1G20180, AT1G20230, AT1G20240, AT1G20300, AT1G20310, AT1G20370, AT1G20380, AT1G20400, AT1G20420, AT1G20520, AT1G20550, AT1G20640, AT1G20691, AT1G20720, AT1G20740, AT1G20800, AT1G20823, AT1G20890, AT1G20950, AT1G20990, AT1G21000, AT1G21010, AT1G21020,
AT1G21065, AT1G21220, AT1G21320, AT1G21330, AT1G21380, AT1G21440, AT1G21480, AT1G21528, AT1G21651, AT1G21680, AT1G21770, AT1G21790, AT1G21920, AT1G21973, AT1G22010, AT1G22040, AT1G22065, AT1G22110, AT1G22160, AT1G22170, AT1G22190, AT1G22230, AT1G22250, AT1G22290, AT1G22330,
AT1G22410, AT1G22480, AT1G22490, AT1G22510, AT1G22600, AT1G22610, AT1G22680, AT1G22720, AT1G22767, AT1G22790, AT1G22870, AT1G22882, AT1G22910, AT1G22930, AT1G23000, AT1G23052, AT1G23074, AT1G23100, AT1G23230, AT1G23330, AT1G23350, AT1G23390, AT1G23410, AT1G23960, AT1G24068,
AT1G24130, AT1G24480, AT1G24485, AT1G24530, AT1G24560, AT1G24575, AT1G24620, AT1G24657, AT1G24733, AT1G24735, AT1G24792, AT1G25230, AT1G25300, AT1G25320, AT1G25530, AT1G25550, AT1G25570, AT1G25886, AT1G25988, AT1G26218, AT1G26270, AT1G26300, AT1G26320, AT1G26370, AT1G26410,
AT1G26500, AT1G26530, AT1G26550, AT1G26558, AT1G26580, AT1G26665, AT1G26680, AT1G26730, AT1G26795, AT1G26815, AT1G26860, AT1G26911, AT1G26916, AT1G26921, AT1G26930, AT1G26940, AT1G26950, AT1G27000, AT1G27030, AT1G27110, AT1G27190, AT1G27200, AT1G27213, AT1G27300, AT1G27350,
AT1G27400, AT1G27420, AT1G27470, AT1G27580, AT1G27595, AT1G27620, AT1G27660, AT1G27671, AT1G27700, AT1G28007, AT1G28020, AT1G28070, AT1G28100, AT1G28135, AT1G28140, AT1G28160, AT1G28190, AT1G28260, AT1G28304, AT1G28323, AT1G28375, AT1G28390, AT1G28395, AT1G28410, AT1G28710,
AT1G28760, AT1G29080, AT1G29179, AT1G29190, AT1G29220, AT1G29250, AT1G29270, AT1G29290, AT1G29430, AT1G29465, AT1G29550, AT1G29620, AT1G29640, AT1G29650, AT1G29660, AT1G29670, AT1G29710, AT1G30030, AT1G30070, AT1G30080, AT1G30090, AT1G30130, AT1G30140, AT1G30190, AT1G30200,
AT1G30240, AT1G30280, AT1G30282, AT1G30290, AT1G30340, AT1G30350, AT1G30470, AT1G30473, AT1G30475, AT1G30540, AT1G30580, AT1G30640, AT1G30660, AT1G30690, AT1G30740, AT1G30760, AT1G30780, AT1G30820, AT1G30830, AT1G30930, AT1G30940, AT1G30975, AT1G30990, AT1G31030, AT1G31110,
AT1G31130, AT1G31166, AT1G31274, AT1G31300, AT1G31310, AT1G31319, AT1G31370, AT1G31390, AT1G31410, AT1G31510, AT1G31670, AT1G31690, AT1G31720, AT1G31730, AT1G31760, AT1G31780, AT1G31875, AT1G31900, AT1G31920, AT1G31960, AT1G31983, AT1G32030, AT1G32040, AT1G32090, AT1G32120,
AT1G32160, AT1G32190, AT1G32390, AT1G32580, AT1G32610, AT1G32670, AT1G32680, AT1G32690, AT1G32710, AT1G32780, AT1G32810, AT1G32860, AT1G32910, AT1G32930, AT1G32970, AT1G33010, AT1G33110, AT1G33270, AT1G33290, AT1G33360, AT1G33380, AT1G33420, AT1G33430, AT1G33440, AT1G33600,
AT1G33607, AT1G33680, AT1G33700, AT1G33770, AT1G33850, AT1G33860, AT1G33890, AT1G34044, AT1G34050, AT1G34060, AT1G34097, AT1G34100, AT1G34200, AT1G34360, AT1G34392, AT1G34640, AT1G34750, AT1G35146, AT1G35150, AT1G35181, AT1G35186, AT1G35210, AT1G35330, AT1G35340, AT1G35537,
AT1G35560, AT1G35570, AT1G35612, AT1G35640, AT1G35710, AT1G35735, AT1G35745, AT1G35770, AT1G35780, AT1G35820, AT1G35830, AT1G35920, AT1G35960, AT1G35990, AT1G36010, AT1G36060, AT1G36070, AT1G36095, AT1G36105, AT1G36420, AT1G36441, AT1G36450, AT1G36510, AT1G36570, AT1G36600,
AT1G36620, AT1G36622, AT1G36720, AT1G36756, AT1G36880, AT1G36922, AT1G36936, AT1G36990, AT1G37010, AT1G37030, AT1G37036, AT1G37037, AT1G37080, AT1G37110, AT1G37113, AT1G37120, AT1G37999, AT1G38140, AT1G38185, AT1G40104, AT1G41840, AT1G41850, AT1G41870, AT1G42003, AT1G42120,
AT1G42130, AT1G42240, AT1G42350, AT1G42396, AT1G42430, AT1G42440, AT1G42450, AT1G42480, AT1G42515, AT1G42525, AT1G42590, AT1G42700, AT1G42703, AT1G42705, AT1G42710, AT1G42960, AT1G43005, AT1G43030, AT1G43040, AT1G43150, AT1G43502, AT1G43575, AT1G43630, AT1G43660, AT1G43666,
AT1G43715, AT1G43725, AT1G43777, AT1G43820, AT1G43835, AT1G43860, AT1G43897, AT1G43910, AT1G43920, AT1G43980, AT1G43997, AT1G44000, AT1G44040, AT1G44045, AT1G44050, AT1G44060, AT1G44094, AT1G44150, AT1G44180, AT1G44191, AT1G44224, AT1G44608, AT1G44674, AT1G44707, AT1G44770,
AT1G44790, AT1G44835, AT1G44890, AT1G44941, AT1G44960, AT1G44990, AT1G45000, AT1G45010, AT1G45015, AT1G45150, AT1G45163, AT1G45230, AT1G45238, AT1G45243, AT1G45545, AT1G46336, AT1G46552, AT1G47317, AT1G47400, AT1G47410, AT1G47470, AT1G47485, AT1G47520, AT1G47570, AT1G47606,
AT1G47640, AT1G47655, AT1G47765, AT1G47770, AT1G47820, AT1G47830, AT1G47860, AT1G47885, AT1G47900, AT1G47920, AT1G47946, AT1G47970, AT1G48070, AT1G48090, AT1G48280, AT1G48290, AT1G48325, AT1G48400, AT1G48490, AT1G48530, AT1G48560, AT1G48610, AT1G48625, AT1G48640, AT1G48650,
AT1G48698, AT1G48745, AT1G48750, AT1G48870, AT1G48890, AT1G48960, AT1G49030, AT1G49032, AT1G49060, AT1G49230, AT1G49280, AT1G49310, AT1G49330, AT1G49405, AT1G49460, AT1G49475, AT1G49500, AT1G49560, AT1G49690, AT1G49740, AT1G49800, AT1G49920, AT1G49960, AT1G50020, AT1G50210,
AT1G50280, AT1G50380, AT1G50440, AT1G50590, AT1G50630, AT1G50650, AT1G50670, AT1G50730, AT1G50750, AT1G50920, AT1G50930, AT1G50954, AT1G51030, AT1G51200, AT1G51310, AT1G51355, AT1G51580, AT1G51730, AT1G51805, AT1G51830, AT1G51850, AT1G51980, AT1G52050, AT1G52100, AT1G52190,
AT1G52200, AT1G52320, AT1G52325, AT1G52330, AT1G52380, AT1G52460, AT1G52470, AT1G52600, AT1G52610, AT1G52620, AT1G52700, AT1G52750, AT1G52820, AT1G52855, AT1G52870, AT1G52950, AT1G52960, AT1G53030, AT1G53050, AT1G53080, AT1G53180, AT1G53190, AT1G53380, AT1G53400, AT1G53450,
AT1G53543, AT1G53550, AT1G53600, AT1G53610, AT1G53625, AT1G53635, AT1G53640, AT1G53815, AT1G54020, AT1G54095, AT1G54200, AT1G54280, AT1G54400, AT1G54530, AT1G54550, AT1G54650, AT1G54680, AT1G54700, AT1G54740, AT1G54840, AT1G54890, AT1G54905, AT1G54950, AT1G54955, AT1G55175,
AT1G55240, AT1G55260, AT1G55360, AT1G55365, AT1G55380, AT1G55390, AT1G55410, AT1G55450, AT1G55530, AT1G55546, AT1G55550, AT1G55700, AT1G55830, AT1G55880, AT1G56020, AT1G56030, AT1G56100, AT1G56140, AT1G56150, AT1G56165, AT1G56210, AT1G56220, AT1G56242, AT1G56490, AT1G56553,
AT1G56620, AT1G56630, AT1G56690, AT1G56700, AT1G56710, AT1G57570, AT1G57590, AT1G57670, AT1G57720, AT1G57740, AT1G57790, AT1G57830, AT1G57906, AT1G58037, AT1G58060, AT1G58120, AT1G58122, AT1G58248, AT1G58265, AT1G58280, AT1G58390, AT1G58400, AT1G58410, AT1G58420, AT1G58460,
AT1G59660, AT1G59690, AT1G59740, AT1G59835, AT1G59970, AT1G60000, AT1G60060, AT1G60075, AT1G60095, AT1G60110, AT1G60130, AT1G60150, AT1G60410, AT1G60460, AT1G60480, AT1G60610, AT1G60690, AT1G60900, AT1G60995, AT1G61030, AT1G61050, AT1G61150, AT1G61165, AT1G61180, AT1G61230,
AT1G61260, AT1G61270, AT1G61330, AT1G61420, AT1G61430, AT1G61480, AT1G61575, AT1G61590, AT1G61610, AT1G61660, AT1G61667, AT1G61750, AT1G61795, AT1G61830, AT1G61840, AT1G61850, AT1G61860, AT1G61880, AT1G61890, AT1G61900, AT1G61910, AT1G61930, AT1G62020, AT1G62085, AT1G62240,
AT1G62250, AT1G62270, AT1G62290, AT1G62305, AT1G62310, AT1G62333, AT1G62370, AT1G62510, AT1G62530, AT1G62660, AT1G62760, AT1G62770, AT1G62880, AT1G62935, AT1G62975, AT1G62981, AT1G63010, AT1G63105, AT1G63206, AT1G63230, AT1G63290, AT1G63350, AT1G63420, AT1G63430, AT1G63490,
AT1G63580, AT1G63640, AT1G63660, AT1G63720, AT1G63740, AT1G63750, AT1G63830, AT1G63835, AT1G63850, AT1G63920, AT1G63980, AT1G64010, AT1G64100, AT1G64107, AT1G64235, AT1G64330, AT1G64340, AT1G64355, AT1G64370, AT1G64380, AT1G64385, AT1G64410, AT1G64430, AT1G64470, AT1G64500,
AT1G64530, AT1G64540, AT1G64561, AT1G64572, AT1G64583, AT1G64590, AT1G64710, AT1G64800, AT1G64910, AT1G65000, AT1G65010, AT1G65050, AT1G65080, AT1G65180, AT1G65295, AT1G65481, AT1G65483, AT1G65810, AT1G65920, AT1G65990, AT1G66070, AT1G66110, AT1G66180, AT1G66190, AT1G66210,
AT1G66220, AT1G66235, AT1G66450, AT1G66475, AT1G66540, AT1G66610, AT1G66760, AT1G66810, AT1G66855, AT1G66890, AT1G66940, AT1G67000, AT1G67010, AT1G67025, AT1G67050, AT1G67060, AT1G67105, AT1G67120, AT1G67130, AT1G67310, AT1G67330, AT1G67340, AT1G67350, AT1G67365, AT1G67430,
AT1G67510, AT1G67580, AT1G67590, AT1G67650, AT1G67700, AT1G67750, AT1G67760, AT1G67780, AT1G67785, AT1G67855, AT1G67900, AT1G67910, AT1G67920, AT1G68030, AT1G68040, AT1G68070, AT1G68180, AT1G68200, AT1G68220, AT1G68230, AT1G68260, AT1G68280, AT1G68300, AT1G68330, AT1G68350,
AT1G68380, AT1G68440, AT1G68470, AT1G68490, AT1G68570, AT1G68585, AT1G68600, AT1G68620, AT1G68660, AT1G68670, AT1G68770, AT1G68810, AT1G68820, AT1G68875, AT1G68905, AT1G68930, AT1G69030, AT1G69080, AT1G69110, AT1G69150, AT1G69450, AT1G69480, AT1G69520, AT1G69526, AT1G69570,
AT1G69580, AT1G69590, AT1G69610, AT1G69660, AT1G69680, AT1G69710, AT1G69730, AT1G69760, AT1G69800, AT1G69840, AT1G69860, AT1G70100, AT1G70110, AT1G70160, AT1G70200, AT1G70250, AT1G70270, AT1G70380, AT1G70390, AT1G70420, AT1G70505, AT1G70581, AT1G70590, AT1G70620, AT1G70630,
AT1G70680, AT1G70720, AT1G70770, AT1G70790, AT1G70820, AT1G70870, AT1G70900, AT1G70960, AT1G70970, AT1G70990, AT1G71110, AT1G71235, AT1G71250, AT1G71300, AT1G71691, AT1G71695, AT1G71865, AT1G71870, AT1G71910, AT1G71980, AT1G72180, AT1G72200, AT1G72416, AT1G72420, AT1G72430,
AT1G72460, AT1G72490, AT1G72500, AT1G72510, AT1G72530, AT1G72540, AT1G72550, AT1G72570, AT1G72760, AT1G72780, AT1G72790, AT1G72880, AT1G72890, AT1G73020, AT1G73090, AT1G73110, AT1G73170, AT1G73200, AT1G73230, AT1G73340, AT1G73400, AT1G73510, AT1G73530, AT1G73580, AT1G73600,
AT1G73610, AT1G73660, AT1G73750, AT1G73930, AT1G74088, AT1G74150, AT1G74250, AT1G74270, AT1G74440, AT1G74820, AT1G74830, AT1G75000, AT1G75140, AT1G75210, AT1G75280, AT1G75300, AT1G75340, AT1G75370, AT1G75388, AT1G75420, AT1G75510, AT1G75530, AT1G75590, AT1G75600, AT1G75670,
AT1G75710, AT1G75717, AT1G75760, AT1G75860, AT1G75870, AT1G75880, AT1G75970, AT1G76010, AT1G76050, AT1G76070, AT1G76110, AT1G76170, AT1G76190, AT1G76210, AT1G76220, AT1G76230, AT1G76240, AT1G76280, AT1G76460, AT1G76510, AT1G76550, AT1G76600, AT1G76620, AT1G76670, AT1G76728,
AT1G76740, AT1G76830, AT1G76840, AT1G76870, AT1G76880, AT1G76920, AT1G76940, AT1G76960, AT1G76965, AT1G77010, AT1G77020, AT1G77030, AT1G77200, AT1G77280, AT1G77330, AT1G77460, AT1G77500, AT1G77520, AT1G77540, AT1G77600, AT1G77640, AT1G77655, AT1G77682, AT1G77700, AT1G77750,
AT1G77820, AT1G77830, AT1G77932, AT1G77960, AT1G77992, AT1G78020, AT1G78040, AT1G78095, AT1G78110, AT1G78170, AT1G78210, AT1G78260, AT1G78400, AT1G78410, AT1G78480, AT1G78560, At1g78690p, AT1G78810, AT1G78820, AT1G78850, AT1G78860, AT1G78895, AT1G78910, AT1G79010, AT1G79020,
AT1G79130, AT1G79150, AT1G79529, AT1G79620, AT1G79990, AT1G80000, AT1G80030, AT1G80120, AT1G80133, AT1G80140, AT1G80170, AT1G80200, AT1G80220, AT1G80230, AT1G80360, AT1G80400, AT1G80500, AT1G80520, AT1G80570, AT1G80831, AT1G80910, AT1G80970, AT2G01023, AT2G01100, AT2G01175,
AT2G01210, AT2G01250, AT2G01275, AT2G01300, AT2G01310, AT2G01330, AT2G01410, AT2G01422, AT2G01480, AT2G01510, AT2G01580, AT2G01600, AT2G01680, AT2G01690, AT2G01810, AT2G01818, AT2G01820, AT2G01840, AT2G01900, AT2G01990, AT2G02061, AT2G02148, AT2G02190, AT2G02290, AT2G02570,
AT2G02630, AT2G02680, AT2G02690, AT2G02700, AT2G02720, AT2G02830, AT2G02835, AT2G02840, AT2G02960, AT2G03100, AT2G03110, AT2G03240, AT2G03250, AT2G03260, AT2G03310, AT2G03490, AT2G03505, AT2G03550, AT2G03610, AT2G03640, AT2G03790, AT2G03860, AT2G03900, AT2G03920, AT2G03930,
AT2G03980, AT2G04042, AT2G04060, AT2G04063, AT2G04090, AT2G04100, AT2G04115, AT2G04135, AT2G04170, AT2G04235, AT2G04290, AT2G04300, AT2G04490, AT2G04500, AT2G04540, AT2G04570, AT2G04580, AT2G04675, AT2G04680, AT2G04770, AT2G04795, AT2G04900, AT2G04910, AT2G04930, AT2G05150,
AT2G05190, AT2G05320, AT2G05370, AT2G05400, AT2G05490, AT2G05580, AT2G05610, AT2G05635, AT2G05640, AT2G05700, AT2G05752, AT2G05753, AT2G05760, AT2G05765, AT2G05770, AT2G05786, AT2G05812, AT2G05910, AT2G05935, AT2G05950, AT2G05970, AT2G06020, AT2G06025, AT2G06080, AT2G06166,
AT2G06285, AT2G06303, AT2G06380, AT2G06400, AT2G06500, AT2G06540, AT2G06541, AT2G06550, AT2G06760, AT2G06810, AT2G06822, AT2G06830, AT2G06840, AT2G06845, AT2G06880, AT2G06906, AT2G06912, AT2G07030, AT2G07100, AT2G07160, AT2G07230, AT2G07240, AT2G07300, AT2G07320, AT2G07360,
AT2G07365, AT2G07420, AT2G07460, AT2G07486, AT2G07510, AT2G07520, AT2G07540, AT2G07550, AT2G07630, AT2G07687, AT2G07720, AT2G07744, AT2G07780, AT2G07790, AT2G07806, AT2G07811, AT2G07880, AT2G08986, AT2G09820, AT2G10000, AT2G10020, AT2G10110, AT2G10237, AT2G10256, AT2G10270,
AT2G10450, AT2G10540, AT2G10602, AT2G10660, AT2G10710, AT2G10760, AT2G10802, AT2G10810, AT2G10850, AT2G10921, AT2G10940, AT2G10965, AT2G11005, AT2G11140, AT2G11180, AT2G11210, AT2G11330, AT2G11440, AT2G11450, AT2G11462, AT2G11510, AT2G11600, AT2G11610, AT2G11630, AT2G11640,
AT2G11778, AT2G11851, AT2G11910, AT2G11940, AT2G11970, AT2G11980, AT2G12000, AT2G12100, AT2G12195, AT2G12290, AT2G12340, AT2G12410, AT2G12461, AT2G12475, AT2G12650, AT2G12660, AT2G12730, AT2G13115, AT2G13175, AT2G13180, AT2G13300, AT2G13363, AT2G13422, AT2G13431, AT2G13450,
AT2G13469, AT2G13510, AT2G13520, AT2G13590, AT2G13630, AT2G13710, AT2G13750, AT2G13850, AT2G13910, AT2G14000, AT2G14010, AT2G14020, AT2G14060, AT2G14180, AT2G14190, AT2G14390, AT2G14430, AT2G14520, AT2G14570, AT2G14590, AT2G14605, AT2G14692, AT2G14760, AT2G14843, AT2G14900,
AT2G15029, AT2G15045, AT2G15170, AT2G15260, AT2G15340, AT2G15410, AT2G15510, AT2G15590, AT2G15600, AT2G15740, AT2G15770, AT2G15780, AT2G15810, AT2G15830, AT2G15910, AT2G15930, AT2G16005, AT2G16010, AT2G16015, AT2G16050, AT2G16140, AT2G16290, AT2G16300, AT2G16380, AT2G16385,
AT2G16405, AT2G16450, AT2G16630, AT2G16668, AT2G16690, AT2G16710, AT2G16730, AT2G16860, AT2G16895, AT2G16900, AT2G16955, AT2G16990, AT2G17036, AT2G17110, AT2G17115, AT2G17150, AT2G17160, AT2G17210, AT2G17295, AT2G17300, AT2G17410, AT2G17500, AT2G17530, AT2G17556, AT2G17600,
AT2G17670, AT2G17680, AT2G17705, AT2G17740, AT2G17830, AT2G17910, AT2G17930, AT2G17940, AT2G17960, AT2G17990, AT2G18070, AT2G18323, AT2G18370, AT2G18410, AT2G18420, AT2G18490, AT2G18540, AT2G18560, AT2G18690, AT2G18720, AT2G18850, AT2G18876, AT2G18890, AT2G18970, AT2G18980,
AT2G19010, AT2G19100, AT2G19130, AT2G19220, AT2G19240, AT2G19260, AT2G19460, AT2G19610, AT2G19630, AT2G19700, AT2G19710, AT2G19755, AT2G19780, AT2G19790, AT2G19796, AT2G19803, AT2G19825, AT2G19890, AT2G19930, AT2G19970, AT2G20050, AT2G20070, AT2G20100, AT2G20250, AT2G20320,
AT2G20330, AT2G20362, AT2G20400, AT2G20420, AT2G20463, AT2G20465, AT2G20470, AT2G20613, AT2G20635, AT2G20710, AT2G20740, AT2G20950, AT2G21188, AT2G21230, AT2G21300, AT2G21380, AT2G21430, AT2G21465, AT2G21520, AT2G21550, AT2G21560, AT2G21720, AT2G21727, AT2G21930, AT2G22030,
AT2G22122, AT2G22180, AT2G22200, AT2G22241, AT2G22320, AT2G22460, AT2G22530, AT2G22600, AT2G22610, AT2G22620, AT2G22660, AT2G22730, AT2G22750, AT2G22760, AT2G22795, AT2G22802, AT2G22805, AT2G22880, AT2G22890, AT2G22940, AT2G22955, AT2G23020, AT2G23060, AT2G23067, AT2G23090,
AT2G23093, AT2G23100, AT2G23160, AT2G23171, AT2G23230, AT2G23360, AT2G23450, AT2G23650, AT2G23680, AT2G23690, AT2G23755, AT2G23790, AT2G23840, AT2G23950, AT2G24040, AT2G24130, AT2G24170, AT2G24230, AT2G24240, AT2G24280, AT2G24310, AT2G24320, AT2G24480, AT2G24513, AT2G24600,
AT2G24625, AT2G24693, AT2G24761, AT2G24791, AT2G24960, AT2G25070, AT2G25190, AT2G25312, AT2G25360, AT2G25380, AT2G25390, AT2G25482, AT2G25520, AT2G25570, AT2G25605, AT2G25610, AT2G25640, AT2G25697, AT2G25730, AT2G25740, AT2G25780, AT2G25970, AT2G25980, AT2G26050, AT2G26110,
AT2G26130, AT2G26135, AT2G26160, AT2G26200, AT2G26230, AT2G26240, AT2G26390, AT2G26455, AT2G26500, AT2G26690, AT2G26695, AT2G26750, AT2G26780, AT2G26840, AT2G27160, AT2G27229, AT2G27240, AT2G27260, AT2G27270, AT2G27360, AT2G27630, AT2G27650, AT2G27670, AT2G27700, AT2G27710,
AT2G27730, AT2G27830, AT2G27870, AT2G27935, AT2G28060, AT2G28200, AT2G28280, AT2G28360, AT2G28400, AT2G28401, AT2G28460, AT2G28480, AT2G28490, AT2G28510, AT2G28540, AT2G28570, AT2G28605, AT2G28671, AT2G28680, AT2G28690, AT2G28710, AT2G28790, AT2G28810, AT2G28870, AT2G28960,
AT2G28970, AT2G29000, AT2G29010, AT2G29210, AT2G29340, AT2G29654, AT2G29660, AT2G29670, AT2G29679, AT2G29710, AT2G29810, AT2G30020, AT2G30060, AT2G30090, AT2G30115, AT2G30120, AT2G30230, AT2G30310, AT2G30350, AT2G30450, AT2G30550, AT2G30650, AT2G30660, AT2G30700, AT2G30780,
AT2G30940, AT2G30990, AT2G31080, AT2G31218, AT2G31240, AT2G31271, AT2G31290, AT2G31370, AT2G31390, AT2G31520, AT2G31540, AT2G31580, AT2G31730, AT2G31740, AT2G31800, AT2G32020, AT2G32110, AT2G32160, AT2G32170, AT2G32280, AT2G32415, AT2G32430, AT2G32520, AT2G32630, AT2G32640,
AT2G32750, AT2G32795, AT2G32880, AT2G32970, AT2G33140, AT2G33180, AT2G33205, AT2G33220, AT2G33260, AT2G33360, AT2G33435, AT2G33620, AT2G33710, AT2G33780, AT2G33830, AT2G33970, AT2G34060, AT2G34080, AT2G34110, AT2G34160, AT2G34170, AT2G34185, AT2G34320, AT2G34350, AT2G34357,
AT2G34370, AT2G34480, AT2G34540, AT2G34585, AT2G34620, AT2G34670, AT2G34730, AT2G34740, AT2G34800, AT2G34835, AT2G34840, AT2G34890, AT2G35075, AT2G35170, AT2G35200, AT2G35260, AT2G35387, AT2G35420, AT2G35470, AT2G35605, AT2G35615, AT2G35637, AT2G35810, AT2G35820, AT2G35840,
AT2G35859, AT2G35880, AT2G36030, AT2G36040, AT2G36053, AT2G36090, AT2G36170, AT2G36220, AT2G36255, AT2G36330, AT2G36410, AT2G36430, AT2G36440, AT2G36470, AT2G36560, AT2G36570, AT2G36571, AT2G36580, AT2G36630, AT2G36680, AT2G36690, AT2G36720, AT2G36835, AT2G36854, AT2G36885,
AT2G36895, AT2G36916, AT2G36950, AT2G37050, AT2G37130, AT2G37140, AT2G37160, AT2G37400, AT2G37440, AT2G37470, AT2G37600, AT2G37610, AT2G37830, AT2G37890, AT2G37930, AT2G37950, AT2G37990, AT2G38100, AT2G38160, AT2G38180, AT2G38250, AT2G38410, AT2G38570, AT2G38610, AT2G38695,
AT2G38790, AT2G38970, AT2G39000, AT2G39100, AT2G39130, AT2G39210, AT2G39240, AT2G39320, AT2G39360, AT2G39390, AT2G39410, AT2G39430, AT2G39445, AT2G39520, AT2G39560, AT2G39640, AT2G39670, AT2G39710, AT2G39782, AT2G39850, AT2G39855, AT2G40010, AT2G40020, AT2G40050, AT2G40081,
AT2G40130, AT2G40200, AT2G40230, AT2G40250, AT2G40260, AT2G40360, AT2G40390, AT2G40480, AT2G40530, AT2G40570, AT2G40580, AT2G40600, AT2G40630, AT2G40640, AT2G40700, AT2G40711, AT2G40720, AT2G40745, AT2G40802, AT2G40820, AT2G40910, AT2G41080, AT2G41120, AT2G41225, AT2G41380,
AT2G41415, AT2G41600, AT2G41670, AT2G41810, AT2G41820, AT2G41840, AT2G41890, AT2G41910, AT2G41970, AT2G41990, AT2G42040, AT2G42060, AT2G42150, AT2G42230, AT2G42300, AT2G42310, AT2G42425, AT2G42640, AT2G42660, AT2G42670, AT2G42690, AT2G42720, AT2G42760, AT2G42885, AT2G42910,
AT2G42920, AT2G42955, AT2G42960, AT2G42990, AT2G43090, AT2G43120, AT2G43150, AT2G43235, AT2G43255, AT2G43261, AT2G43340, AT2G43445, AT2G43590, AT2G43610, AT2G43660, AT2G43670, AT2G43700, AT2G43740, AT2G43800, AT2G43850, AT2G43860, AT2G43871, AT2G43880, AT2G43890, AT2G44010,
AT2G44065, AT2G44070, AT2G44130, AT2G44210, AT2G44230, AT2G44260, AT2G44390, AT2G44420, AT2G44430, AT2G44500, AT2G44525, AT2G44530, AT2G44581, AT2G44600, AT2G44710, AT2G44730, AT2G44780, AT2G44798, AT2G44830, AT2G44860, AT2G44920, AT2G44940, AT2G45010, AT2G45040, AT2G45126,
AT2G45135, AT2G45161, AT2G45230, AT2G45412, AT2G45460, AT2G45630, AT2G45670, AT2G45720, AT2G45810, AT2G45840, AT2G45910, AT2G45930, AT2G45990, AT2G46140, AT2G46190, AT2G46300, AT2G46308, AT2G46320, AT2G46360, AT2G46375, AT2G46420, AT2G46490, AT2G46494, AT2G46535, AT2G46550,
AT2G46560, AT2G46600, AT2G46640, AT2G46670, AT2G46690, AT2G46780, AT2G46810, AT2G46915, AT2G47050, AT2G47150, AT2G47360, AT2G47440, AT2G47500, AT2G47540, AT2G47550, AT2G47560, AT2G47640, AT2G47670, AT2G47790, AT2G47870, AT2G47880, AT2G48030, AT2G48090, AT3G01190, AT3G01202,
AT3G01250, AT3G01260, AT3G01322, AT3G01345, AT3G01410, AT3G01472, AT3G01513, AT3G01730, AT3G01790, AT3G01820, AT3G01890, AT3G01930, AT3G02120, AT3G02200, AT3G02220, AT3G02242, AT3G02270, AT3G02290, AT3G02340, AT3G02500, AT3G02530, AT3G02670, AT3G02890, AT3G02960, AT3G03000
